Organism: Homo sapiens
Source: ChEA3 tissue library, innate immunity
Content: genes co-expressed with the factor in samples of this tissue

Co-expressed genes (300):
TRIM71, RP11-529I21.2, HBE1, CA5A, SAG, ZNF835, ANKS4B, SPINK9, FAM221A, DEPDC4, RP11-20B24.3, NPFFR1, GCNT3, RP11-111M22.2, PGM5P2, TCF23, NOS1, ANKRD33, ZNF829, SCRG1, PIGR, FBXL18, PGBD4, RHD, PPIAL4G,
ZBTB8B, ZNF665, PKD1L2, NEK5, AC073065.3, MCF2L2, KLK2, RPS6KA5, METTL21A, CYP3A5, CIBAR1P2, PRSS27, MYO15A, GGT6, AARD, ZNF442, SPIRE2, RP11-307A17.2, LRRC2, PLPP2, ZNF891, GSTO2, CRPPA, TRIM73, GPLD1,
TMPRSS4, KCNJ6, ADIPOQ, HNRNPA1P54, MYLK3, ALG14, GYG2P1, KIR3DX1, PCDHB1, RP11-586D19.1, CMB9-22P13.1, NANOG, TRIM72, ZNF527, ZNF26, CHST12, CHST6, GSDMB, SLC15A1, FAM107A, ZNF774, EFCAB11, AC008132.13, SACK1F, RP5-994D16.11,
C6orf132, PLA2R1, CFAP74, MANSC1, MYCBPAP, ZNF280B, CYP4F8, TMEM78, MGAT4C, ZBTB8A, EXPH5, HLA-V, MAB21L3, ZC3H8, MS4A2, TMEM144, CATSPERG, USHBP1, HYKK, ATAD3C, SHROOM4, DNAH2, C4orf36, ETFBKMT, NAP1L6P,
TOGARAM2, RP11-578F21.4, EFCAB12, ZNF850, FUT1, RASEF, SLC9A4, KLRD1, GDPGP1, RBM22P2, KIF6, RP11-15G8.1, ZNF716, CFAP92, RIC8B, ANKRD30B, SCLY, CFAP221, MRPS23, WDR31, CNKSR3, GEMIN6, Z97634.3, ZNF546, RP11-229P13.2,
SPP2, MMS22L, CEP41, ZNF383, AC074141.3, OPRD1, PDE4C, ELAPOR1, SLC35G5, AC008914.1, DAND5, DCD, COL28A1, ONECUT3, ZNF426, WDR93, TSPAN10, HERC2P8, MROH7, RAD54L2, ZNF396, BTBD9, CLDN4, PDZD7, ASB3,
PDE11A, TFAP4, SLC24A2, FUT2, TRIML2, RNFT2, CFAP97D1, GJD2, C2orf81, CFAP69, MINAR2, CTC-543D15.1, H2BC26, LIN28B, H4C15, FAM153B, HERC2P5, AC156455.2, ADAMTSL3, FAM228B, RP11-484L7.1, TYRO3, ZNF66, SLC27A5, REXO1L1P,
MRPS17P1, AC008686.1, WTIP, LRRC74B, FBXO48, CRX, BCL2L15, HSD17B2, KRTAP10-13P, RP11-350O14.18, CYB5R5, FOXL2NB, PPP1R13L, CPEB1, ANXA8L1, CTD-2062F14.2, KCNH5, ZBTB25, RP5-1198O20.5, GOLGA6L2, AL023875.1, CCT6B, POLN, ZNF585B, SIX3,
RP11-358L22.2, RBFOX3, RIMS2, SEC14L6, RP11-749H20.3, LIPH, GUSBP3, EFCAB5, CTC-281F24.3, TRMT9B, SLC35E3, TNR, RAET1E, CCDC27, DNAJC22, CLEC3A, METTL8, SLC35A3, VSIG10, TMEM213, NAALADL2, RAD51D, TSSC2, RP11-38O23.4, CEACAM22P,
GTF2IP7, CTRC, WFDC1, SLC25A16, LMOD3, PLAG1, ZIK1P1, LRRC74BNL, KRTAP4-8, ATP8B3, POU2AF1, CCDC158, NMD3, MECOM, CCDC122, COL8A1, CYP1A2, SCYL3, ZNF70, C2CD3, LYPD5, PRND, OR9Q1, AC006509.7, CTD-2521M24.4,
GRAMD4P3, RP11-93O17.2, SRGAP1, OR7D2, RP11-515E23.1, SLC13A5, IQANK1, SPATA6L, YWHAQP5, STPG1, NXNL2, PTPN14, CDC27P1, POTEM, SPATA17, SPMIP5, CDH19, POTEC, ACSL6, SHOX, GNRHR2, RP1-321E8.5, AFG2A, MARVELD2, ZNHIT1,
NEUROD1, STMND1, C15orf40, ZNF788P, ZNF321P, ABO, PDE10A, SKINT1L, TRIM41, KCNE4, KLB, HTN1, STAP2, ADAM32, XPNPEP3, OLA1P2, ZNF268, BPHL, ACSBG1, FBXO15, SLC4A5, HEPACAM, AP002962.1, DPP6, CDKL5

Transcription factor: LIN28A (lin-28 RNA binding posttranscriptional regulator A)
